Human rhinovirus A12 full_polyprotein 1..2155
Homo sapiens, Enrichr library Virus-Host PPI P-HIPSTer 2020

Set type: human proteins that interact, or are predicted to interact, with a virus or viral protein
Resource: http://phipster.org/

Genes (65):
APP, ATM, ATP1B1, BAG3, BRCA1, C4BPA, C4BPB, CD46, CD55, CD8A, CDK2, CFHR2, CFHR3, CFHR4, CFHR5, CSMD1, CSMD3, CSNK2A1, CUL1, EGFR, ELAVL1, EP300, ERBB2, EVL, EZR,
FASLG, FBLN7, FN1, GRB2, GSK3B, HSPA5, ICAM1, ITGA4, LILRB1, NPM1, PFAS, SELE, SELP, SFN, SMAD3, SQSTM1, SRC, SRPK2, SRPX, STAT1, STAT3, SUMO2, SVEP1, TARS1, TERF1,
TERF2, TP53, TRIB3, TRIM28, UBC, UBD, VARS1, VCAM1, VSTM2B, YWHAB, YWHAE, YWHAG, YWHAH, YWHAQ, YWHAZ
